Disease: lymphocytic choriomeningitis
Species: Mus musculus
Database: Rat Genome Database disease ontology annotations
Description: A viral infectious disease that results in infection located in brain, or located in meninges, or located in brain and meninges, has material basis in lymphocytic choriomeningitis virus (Mammarenavirus choriomeningitidis), which is transmitted by common house mouse, Mus musculus. The infection has symptom fever, has symptom lack of appetite, has symptom headache, has symptom muscle aches, has symptom malaise, has symptom nausea, and has symptom vomiting.
Identifier: DOID:12155
Synonyms: Armstrong's syndrome; Armstrong syndrome; LCM; Lymphocytic Choriomeningitis Virus Encephalomyelitis; lymphocytic meningitis; lymphocytic meningoencephalitis
Parent terms: is a viral meningitis; is a Arenaviridae infectious disease; is a brain disease
Evidence codes: IGI genetic interaction; IMP mutant phenotype

Genes annotated directly (15):
- Ncr1 (natural cytotoxicity triggering receptor 1): IMP PMID:30995287
- Pdcd1 (programmed cell death 1): IMP PMID:23230000 | treatment, IMP PMID:30726291
- Stat1 (signal transducer and activator of transcription 1): exacerbates, IMP PMID:22496215
- Irf9 (interferon regulatory factor 9): IGI PMID:24760883 | ameliorates, IMP PMID:22496215 | disease progression, IMP PMID:28878077
- Clec12a (C-type lectin domain family 12, member a): disease progression, IMP PMID:31451663
- Il21r (interleukin 21 receptor): IMP PMID:19478140
- Was (Wiskott-Aldrich syndrome): IMP PMID:23141740
- Irf7 (interferon regulatory factor 7): IGI PMID:24760883 | disease progression, IMP PMID:24760883
- Cd274 (CD274 antigen): IMP PMID:23230000
- Ifnar1 (interferon (alpha and beta) receptor 1): IGI PMID:24760883 | disease progression, IMP PMID:28878077
- Il1rl1 (interleukin 1 receptor-like 1): severity, IMP PMID:25829541
- Ifngr1 (interferon gamma receptor 1): ameliorates, IMP PMID:22496215
- Nfkb1 (nuclear factor of kappa light polypeptide gene enhancer in B cells 1, p105): severity, IMP PMID:20565293
- Nfkb2 (nuclear factor of kappa light polypeptide gene enhancer in B cells 2, p49/p100): disease progression, IMP PMID:20565293
- Stat2 (signal transducer and activator of transcription 2): IGI PMID:24760883; IMP PMID:32094187
